protein localization to microtubule
Mus musculus, Gene Ontology annotations

A process in which a protein is transported to, or maintained at, a microtubule.

Identifier: GO:0035372
Synonyms: protein localisation to microtubule
Parent terms: is a protein localization to microtubule cytoskeleton
Child terms with annotated genes: protein localization to spindle microtubule (2); protein localization to microtubule end (3); protein localization to cytoplasmic microtubule (2)
Aspect: biological process
Evidence codes: IBA biological aspect of ancestor; IEA electronic annotation; IGI genetic interaction; IMP mutant phenotype; ISO sequence orthology; ISS sequence or structural similarity

Genes annotated directly (11):
- Mapre1 (microtubule-associated protein, RP/EB family, member 1): acts upstream of or within, IMP (occurs in melanocyte) PMID:16247022 | involved in, ISS; IBA; IEA; ISO
- Cript (cysteine-rich PDZ-binding protein): involved in, ISS (has input Dlg4); ISO
- Mapre3 (microtubule-associated protein, RP/EB family, member 3): involved in, IBA
- Kif20b (kinesin family member 20B): involved in, IMP PMID:23864681
- Dvl1 (dishevelled segment polarity protein 1): acts upstream of or within, IGI with Gsk3b PMID:18716223
- Mid2 (midline 2): involved in, IBA; ISO
- Champ1 (chromosome alignment maintaining phosphoprotein 1): involved in, ISS; IBA; IEA; ISO
- Mapre2 (microtubule-associated protein, RP/EB family, member 2): involved in, IBA
- Mid1 (midline 1): involved in, IEA; ISO
- Diaph1 (diaphanous related formin 1): involved in, IEA; ISO
- Gsk3b (glycogen synthase kinase 3 beta): acts upstream of or within, IGI with Dvl1 PMID:18716223

Further genes annotated to more specific terms (4):
- Gas2l2 (growth arrest-specific 2 like 2)
- Abl1 (Abl proto-oncogene 1, non-receptor tyrosine kinase)
- Gas2l1 (growth arrest-specific 2 like 1)
- Hnrnpu (heterogeneous nuclear ribonucleoprotein U)
